GO term: glutaminyl-tRNAGln biosynthesis via transamidation
Species: Canis lupus familiaris
Database: Gene Ontology annotations
Description: A tRNA aminoacylation process in which glutaminyl-tRNAGln is formed by a tRNA-dependent two-step pathway. In the first step a non-discriminating glutamyl-tRNAGlx synthetase generates the misacylated L-glutamyl-tRNAGln species, and in the second step it is amidated to the correctly charged L-glutaminyl-tRNAGln by a glutamyl-tRNAGln amidotransferase.
Identifier: GO:0070681
Parent terms: is a tRNA aminoacylation
Aspect: biological process
Evidence codes: IBA biological aspect of ancestor; IEA electronic annotation

Genes annotated directly (3):
- GATB (glutamyl-tRNA amidotransferase subunit B): involved in, IEA
- GATC (glutamyl-tRNA amidotransferase subunit C): involved in, IBA; IEA
- QRSL1 (glutaminyl-tRNA amidotransferase subunit QRSL1): involved in, IBA; IEA
